# regulation of CD8-positive, alpha-beta T cell proliferation

Organism: Xenopus laevis
Source: Gene Ontology annotations
Aspect: biological process
Evidence codes: ISS sequence or structural similarity

Any process that modulates the frequency, rate or extent of CD8-positive, alpha-beta T cell proliferation.

Genes annotated directly (1):
- sh3rf1.S (SH3 domain containing ring finger 1 S homeolog): acts upstream of or within, ISS

Identifier: GO:2000564
Parent terms: is a regulation of alpha-beta T cell proliferation; is a regulation of CD8-positive, alpha-beta T cell activation
Regulates: regulates CD8-positive, alpha-beta T cell proliferation
